DTX4
Homo sapiens, Harmonizome dataset Pathway Commons Protein-Protein Interactions

deltex 4, E3 ubiquitin ligase.  (NCBI Entrez Gene Database, 23220)

Link: http://www.ncbi.nlm.nih.gov/gene/23220
Set type: interacting protein
Association: protein-protein associations from low-throughput or high-throughput protein-protein interaction data
Measurement: association by data aggregation

Genes (12):
- ZBP1 (Z-DNA binding protein 1)
- PSEN2 (presenilin 2)
- HSP90AA1 (heat shock protein 90 alpha family class A member 1)
- IRF3 (interferon regulatory factor 3)
- NLRP4 (NLR family pyrin domain containing 4)
- TBK1 (TANK binding kinase 1)
- HSP90AB1 (heat shock protein 90 alpha family class B member 1)
- STING1 (stimulator of interferon response cGAMP interactor 1)
- APH1A (aph-1A gamma-secretase subunit)
- APH1B (aph-1B gamma-secretase subunit)
- NCSTN (nicastrin)
- PSENEN (presenilin enhancer, gamma-secretase subunit)
